# Blood Coagulation Disorders

Organism: Homo sapiens
Source: Enrichr library GeDiPNet 2023
Set type: genes associated with a disease
Resource: http://gedipnet.bicnirrh.res.in/

Genes (44):
- ACVRL1 (activin A receptor like type 1)
- AKR1D1 (aldo-keto reductase family 1 member D1)
- ALDOB (aldolase, fructose-bisphosphate B)
- AMACR (alpha-methylacyl-CoA racemase)
- ATXN2 (ataxin 2)
- BCS1L (BCS1 ubiquinol-cytochrome c reductase complex chaperone)
- CACNA1S (calcium voltage-gated channel subunit alpha1 S)
- COG4 (component of oligomeric golgi complex 4)
- COL1A1 (collagen type I alpha 1 chain)
- COL5A1 (collagen type V alpha 1 chain)
- COL5A2 (collagen type V alpha 2 chain)
- CYP7B1 (cytochrome P450 family 7 subfamily B member 1)
- DDOST (dolichyl-diphosphooligosaccharide--protein glycosyltransferase non-catalytic subunit)
- ENG (endoglin)
- F10 (coagulation factor X)
- F2 (coagulation factor II, thrombin)
- F5 (coagulation factor V)
- FLNA (filamin A)
- GGCX (gamma-glutamyl carboxylase)
- GNAQ (G protein subunit alpha q)
- HAVCR2 (hepatitis A virus cellular receptor 2)
- HLA-DQA1 (major histocompatibility complex, class II, DQ alpha 1)
- HLA-DQB1 (major histocompatibility complex, class II, DQ beta 1)
- HMOX1 (heme oxygenase 1)
- HSD3B7 (hydroxy-delta-5-steroid dehydrogenase, 3 beta- and steroid delta-isomerase 7)
- KLKB1 (kallikrein B1)
- LARS1 (leucyl-tRNA synthetase 1)
- MTHFR (methylenetetrahydrofolate reductase)
- NBAS (NBAS subunit of NRZ tethering complex)
- OSTM1 (osteoclastogenesis associated transmembrane protein 1)
- PTPN11 (protein tyrosine phosphatase non-receptor type 11)
- RFT1 (RFT1 glycolipid translocator homolog)
- RIT1 (Ras like without CAAX 1)
- RYR1 (ryanodine receptor 1)
- SERAC1 (serine active site containing 1)
- SERPINC1 (serpin family C member 1)
- SH2B3 (SH2B adaptor protein 3)
- SLC25A15 (solute carrier family 25 member 15)
- SMAD4 (SMAD family member 4)
- SSR4 (signal sequence receptor subunit 4)
- STAT1 (signal transducer and activator of transcription 1)
- TFAM (transcription factor A, mitochondrial)
- TRMU (tRNA mitochondrial 2-thiouridylase)
- VKORC1 (vitamin K epoxide reductase complex subunit 1)
